Gene set: LRPAP1
Species: Homo sapiens
Database: Harmonizome dataset Pathway Commons Protein-Protein Interactions
Description: low density lipoprotein receptor-related protein associated protein 1. This gene encodes a protein that interacts with the low density lipoprotein (LDL) receptor-related protein and facilitates its proper folding and localization by preventing the binding of ligands. Mutations in this gene have been identified in individuals with myopia 23. Alternative splicing results in multiple transcript variants. [provided by RefSeq, Dec 2013] (NCBI Entrez Gene Database, 4043)
Link: http://www.ncbi.nlm.nih.gov/gene/4043
Set type: interacting protein
Association: protein-protein associations from low-throughput or high-throughput protein-protein interaction data
Measurement: association by data aggregation

Genes (63):
ALPP, APOA5, ARID1B, ASCC3, ATXN2, ATXN2L, BEND3, CANX, CHD8, CLK3, DDB2, DHX30, EIF4EBP1, ETV7, H2BC21, HELZ, LDLR, LRP1, LRP1B, LRP2, LRP8, MAPK1, MAPK3, MCAT, MEIS1,
MESD, MTOR, NCOR2, NRF1, NUFIP2, OGDH, PBXIP1, PDIA4, PML, POLA2, PPM1G, PXN, RAF1, RALA, RALGDS, RANBP2, RANGAP1, RBM33, RELN, RLF, RPN1, RTN4, SART1, SDF2L1, SMAD2,
SORL1, SORT1, STOM, SUMO1, SUMO2, SUMO3, TAF1, TSLIG3A, TSR1, UBC, VCL, VLDLR, ZNF106
